ATP8A1 (Homo sapiens): relations recorded in MSigDB transcription factor motif sets

ATP8A1 has its expression controlled by LEF1; NR3C1; TAL1; TCF4; TFAP4.